# potassium ion homeostasis

Organism: Aspergillus nidulans FGSC A4
Source: Gene Ontology annotations
Aspect: biological process
Evidence codes: IEA electronic annotation

Any process involved in the maintenance of an internal steady state of potassium ions within an organism or cell.

Genes annotated directly (1):
- ANIA_04478 (putative cation chloride cotransporter): involved in, IEA

Further genes annotated to more specific terms (10):
ANIA_01920, ANIA_04131, ANIA_05035, ANIA_05187, ANIA_05583, ANIA_05636, ANIA_07250, ANIA_08029, ANIA_08710, ANIA_10136

Identifier: GO:0055075
Parent terms: is a monoatomic cation homeostasis; is a inorganic ion homeostasis
Child terms with annotated genes: intracellular potassium ion homeostasis (10)
